GO term: reactive oxygen species metabolic process
Species: Aspergillus nidulans FGSC A4
Database: Gene Ontology annotations
Description: The chemical reactions and pathways involving a reactive oxygen species, any molecules or ions formed by the incomplete one-electron reduction of oxygen. They contribute to the microbicidal activity of phagocytes, regulation of signal transduction and gene expression, and the oxidative damage to biopolymers.
Identifier: GO:0072593
Synonyms: reactive oxygen species metabolism; ROS metabolic process
Parent terms: is a metabolic process
Child terms with annotated genes: superoxide metabolic process (7); hydrogen peroxide metabolic process (19); reactive oxygen species biosynthetic process (10)
Aspect: biological process
Evidence codes: IEA electronic annotation; IMP mutant phenotype

Genes annotated directly (2):
- ANIA_05457 (protein noxA): acts upstream of or within, IMP PMID:14622412
- sod2 (superoxide dismutase sodB): involved in, IEA

Further genes annotated to more specific terms (24):
- AN5440
- ANIA_00785 (superoxide dismutase sodM)
- ANIA_01131 (putative cytosolic Cu/Zn superoxide dismutase)
- ANIA_02590 (FMN-dependent alpha-hydroxy acid dehydrogenase)
- ANIA_03901 (L-lactate dehydrogenase (cytochrome))
- ANIA_04421 (L-lactate dehydrogenase)
- ANIA_04424 (FMN-dependent alpha-hydroxy acid dehydrogenase)
- ANIA_05146 (FMN-dependent alpha-hydroxy acid dehydrogenase family protein)
- ANIA_06045 (copper chaperone CCS1)
- ANIA_07055 (uncharacterized protein)
- ANIA_07984 (FMN-dependent alpha-hydroxy acid dehydrogenase)
- ANIA_08080 (PRX5-like subfamily peroxiredoxin)
- ANIA_08553 (catalase)
- ANIA_08587 (lactate 2-monooxygenase)
- ANIA_08744 (lactate 2-monooxygenase)
- ANIA_09014 (alpha-hydroxy-acid oxidizing protein)
- catA (catalase catA)
- catB
- ccp1
- fgaCat (catalase catC)
- katG
- prxA
- sodA
- trr1 (thioredoxin-disulfide reductase trxR)
